GO term: response to pain
Species: Xenopus laevis
Database: Gene Ontology annotations
Description: Any process that results in a change in state or activity of a cell or an organism (in terms of movement, secretion, enzyme production, gene expression, etc.) as a result of a pain stimulus. Pain stimuli cause activation of nociceptors, peripheral receptors for pain, include receptors which are sensitive to painful mechanical stimuli, extreme heat or cold, and chemical stimuli.
Identifier: GO:0048265
Synonyms: physiological response to pain
Parent terms: is a multicellular organismal response to stress
Aspect: biological process
Evidence codes: ISS sequence or structural similarity

Genes annotated directly (1):
- tmem45b.S (transmembrane protein 45B S homeolog): acts upstream of or within, ISS
